Organism: Homo sapiens
Source: Enrichr library Cancer Cell Line Encyclopedia
Set type: genes highly expressed in a cancer cell line relative to other lines
Resource: https://portals.broadinstitute.org/ccle/home

Genes (259):
LOC100507603, TAAR3P, WDR91, BCAN, RGS12, TMCC2, LINC00308, TBC1D16, ATXN3L, VPS53, SLC23A2, SEMA4C, SPMIP3, LINC00520, LOC100507429, TRPM1, LOC100507477, PRR35, ST8SIA1, ZNF295-AS1, NKAIN3, LOC100128176, TMEM204, BCL2A1, TRIM51,
LOC401022, TDRD1, FAM167B, BPIFA3, PGAP6, BIRC7, SCUBE2, LIPJ, GPR143, TTYH3, APCDD1, GRIN2C, GPR137B, LOC100132987, STGC3, GOLGA7B, NR4A3, RAB6B, IHO1, ZFYVE16, DSTYK, DNAI3, PRR29, LOC100505967, SLC6A17,
CD5L, SLCO5A1, LOC100505592, DAAM2, TNFRSF14, MUC7, TMEM163, ANKRD39, CYGB, FLJ16779, SAMM50, LOC731223, VGF, RENBP, GPM6B, SLC24A4, LOC100287366, LOC645591, ASPA, MYLK3, MDH1B, CALHM6, NRG3, VWF, TSPAN10,
FOXRED2, PCA3, ZFR2, SHC4, RNLS, PPARGC1A, REG1CP, EN2, DCT, NAT16, ANKRD7, ROPN1, PNLIPRP2, LTF, ZC3H13, HS1BP3, RANBP10, CNTD1, PLEKHO2, GJB1, SSH1, WDR81, SPARCL1, SLIT1, BAAT,
LRGUK, ACP5, IQCF3, LOC100128139, CAMK1G, VWA5B1, MAT1A, LOC100506406, C10orf90, LOC285000, ISM1, RXRG, GPR37L1, GPR161, S100B, ZNF366, TYRP1, PLXNC1, LOC100144602, CHL1, FN3K, PAEP, LINC00326, CCDC172, CTLA4,
GYG2, COX6A2, OCA2, LOC100506675, FMO4, LOC100286922, LOC100506834, DEFB126, CYSLTR2, PLA1A, H1-9P, OMP, MAD1L1, MAD2L1BP, CLCN7, SLC45A2, POPDC1-AS1, SEMA6A, FLJ23865, FAM99B, TEX41, LOC100505498, ITPKB, S100A1, LDB3,
FAM178B, LOC100505606, TAF1L, IDI2-AS1, HTR4, CA14, TOM1, OR11A1, LOC100507254, TRPV2, FMN1, CSPG4, SNCA, IL16, LOC100652888, CREM, SLC25A31, XK, LOC100127888, LOC145845, TTC39A, MITF, ANKAR, ZBTB37, CPN1,
MC1R, SPATS1, LOC285768, ABCA17P, TRIM63, TUBB4A, PAGE1, RTF2, TBC1D7, CHL1-AS2, CPB2, DDX25, GDF2, LOC100652838, SPMAP2, FXYD1, VPS18, TAFA5, TMEM229B, BIN3-IT1, ZDHHC11, PMEL, CAPN3, D21S2088E, LZTS1,
SCML4, IGSF8, UCN2, ABCD1, MYL10, METTL9, STK32A, LOC100506413, ZP1, SOX10, PDK4, CDK2, HCCAT5, RBMY3AP, TYR, LRRC36, ATOX1, TSNAXIP1, UBAP1L, LOC401324, NMRK2, PCDHGC5, SLC67A1-AS, SPINT3, MAP10,
SLC16A6, SCGB1C1, GSC2, NOX4, BCAS3, LOC100507039, ADCY2, CRTAC1, DNASE2B, LOC340357, GPAT4, ANKS1A, WFDC1, GABRA5, LOC100507520, PLP1, ZCWPW1, ARSG, IL12RB2, MLANA, MYOZ2, PAX3, EDNRB, KIF17, FAM163A,
LRRC39, IVNS1ABP, A2M, RAB3C, APOLD1, LINC00589, MDH1, LRMDA, MCOLN1

Set: HS936T SKIN
